# cuticle morphology variant WBPhenotype:0000948

Organism: Caenorhabditis elegans
Source: WormEnrichr library Phenotypes WormBase 2018
Set type: genes associated with a phenotype

Genes (23):
- acs-20 (long-chain-fatty-acid--CoA ligase)
- acs-22 (Very long-chain fatty acid transport protein;long-chain-fatty-acid--CoA ligase)
- adt-2 (A disintegrin and metalloproteinase with thrombospondin motifs adt-2;Peptidase M12B domain-containing protein)
- bli-3 (Dual oxidase 1)
- cuti-1 (Protein cuti-1)
- dapk-1 (Death-associated protein kinase dapk-1;non-specific serine/threonine protein kinase)
- dpy-13 (Cuticle collagen dpy-13)
- dpy-5 (Cuticle collagen dpy-5)
- dpy-7 (Cuticle collagen dpy-7)
- duox-2 (NAD(P)H oxidase (H2O2-forming))
- ell-1 (OCEL domain-containing protein)
- F52E1.12 (pseudo)
- F53G12.18 (Nematode cuticle collagen N-terminal domain-containing protein)
- grh-1 (GRHL1/CP2 C-terminal domain-containing protein;Grainyhead-like protein 1 homolog;Grh/CP2 DB domain-containing protein)
- imp-2 (Intramembrane protease 2)
- nhr-67 (Nuclear hormone receptor family member nhr-67)
- pst-1 (Adenosine 3'-phospho 5'-phosphosulfate transporter 1)
- qua-1 (Protein qua-1)
- sqt-3 (Collagen triple helix repeat protein;Cuticle collagen 1)
- tax-4 (Cyclic nucleotide-gated channel)
- tpst-1 (Protein-tyrosine sulfotransferase A)
- Y113G7A.2 (pseudo)
- Y11D7A.16 (pseudo)
